Organism: Homo sapiens
Source: KEA3, STRING.bind library
Content: physical partners from STRING

Interacting proteins (42):
- PATJ (PATJ crumbs cell polarity complex component)
- PTPRE (protein tyrosine phosphatase receptor type E)
- LNX1 (ligand of numb-protein X 1)
- WNT5A (Wnt family member 5A)
- PLCG1 (phospholipase C gamma 1)
- WNT2B (Wnt family member 2B)
- PTPRA (protein tyrosine phosphatase receptor type A)
- NGF (nerve growth factor)
- STAT3 (signal transducer and activator of transcription 3)
- NTF3 (neurotrophin 3)
- FRS2 (fibroblast growth factor receptor substrate 2)
- IRS2 (insulin receptor substrate 2)
- BIRC6 (baculoviral IAP repeat containing 6)
- WNT2 (Wnt family member 2)
- PTPRS (protein tyrosine phosphatase receptor type S)
- PLCG2 (phospholipase C gamma 2)
- WNT3A (Wnt family member 3A)
- MAP3K5 (mitogen-activated protein kinase kinase kinase 5)
- DLG5 (discs large MAGUK scaffold protein 5)
- NTF4 (neurotrophin 4)
- CASK (calcium/calmodulin dependent serine protein kinase)
- WNT4 (Wnt family member 4)
- SDK2 (sidekick cell adhesion molecule 2)
- CRKL (CRK like proto-oncogene, adaptor protein)
- BDNF (brain derived neurotrophic factor)
- GRAP (GRB2 related adaptor protein)
- SGK3 (serum/glucocorticoid regulated kinase family member 3)
- GRAP2 (GRB2 related adaptor protein 2)
- GRAPL (GRB2 related adaptor protein like)
- CRK (CRK proto-oncogene, adaptor protein)
- PDZD2 (PDZ domain containing 2)
- IGDCC3 (immunoglobulin superfamily DCC subclass member 3)
- WNT5B (Wnt family member 5B)
- PTPRF (protein tyrosine phosphatase receptor type F)
- GRID2IP (Grid2 interacting protein)
- MAGI3 (membrane associated guanylate kinase, WW and PDZ domain containing 3)
- A1BG-AS1 (A1BG antisense RNA 1)
- GRB2 (growth factor receptor bound protein 2)
- NKX2-1 (NK2 homeobox 1)
- IRS1 (insulin receptor substrate 1)
- WNT3 (Wnt family member 3)
- PTPRD (protein tyrosine phosphatase receptor type D)

Kinase: ROR1 (ROR family WNT receptor 1)
